# Parkinson's disease

Organism: Homo sapiens
Source: Enrichr library PheWeb 2019
Set type: genes mapped to variants associated with a trait
Resource: http://pheweb.sph.umich.edu/

Genes (26):
AGPS, CLSTN1, DCDC1, DPH5, ECT2, FOXP2, IDUA, IFT70B, IGSF11, KCNQ4, KLHL29, MALRD1, METTL15, NFE2L2, NHSL1, NPAS3, OFCC1, OR1I1, PDE10A, PDE11A, PLCXD2, SCN3B, SPTLC3, TENM2, USP12,
VDR
